GO0019395 fatty acid oxidation
Mus musculus, miEAA, miRWalk GO mature

microRNAs (15):
- mmu-let-7b-5p
- mmu-miR-106b-5p
- mmu-miR-124-3p
- mmu-miR-141-3p
- mmu-miR-17-5p
- mmu-miR-200b-3p
- mmu-miR-200c-3p
- mmu-miR-20a-5p
- mmu-miR-26a-5p
- mmu-miR-27a-3p
- mmu-miR-324-3p
- mmu-miR-340-5p
- mmu-miR-34b-5p
- mmu-miR-362-5p
- mmu-miR-375-3p
